Gene list: PMC8494226-supp Gr.271205.120 Supplementary Table S2.xlsx-DEGs Of Pa03c data-Down APEX1 Kd Vs Control 1
Species: Homo sapiens
Database: Enrichr library Rummagene signatures
Study: PMC8494226
Set type: gene sets mined from supplementary tables of open-access papers
Resource: https://rummagene.com/

Labelled down (1236):
AAGAB, ABCB7, ABL2, ABRACL, ACADVL, ACAT1, ACLY, ACO2, ACOT13, ACOT9, ACOX1, ACSL4, ACSS2, ACTB, ACTG1, ACTN1, ACTR10, ACTR1A, ACTR2, ACY1, ADGRG6, ADH5, ADM, ADSL, AFDN,
AGR2, AGTRAP, AHNAK, AHNAK2, AIFM1, AIP, AKAP12, AKAP13, AKAP17A, AKAP17BP, AKAP8, AKR1A1, AKR1B1, AKT3, ALDH3A2, ALDH9A1, ALDOA, ALKBH7, ALMS1, ALS2, ANAPC4, ANGPTL4, ANKIB1, ANKMY2, ANKRD12,
ANKRD28, ANKRD37, ANO10, ANXA11, ANXA3, AP1G1, AP1M2, AP2S1, AP3D1, APEH, APEX1, APOO, APP, APRT, ARAP1, ARB2A, ARF1, ARFGAP3, ARFGEF1, ARFGEF2, ARFIP1, ARHGAP21, ARHGAP27, ARHGAP32, ARHGAP5,
ARHGEF12, ARIH1, ARL14EP, ARL5B, ARMCX3, ARNT, ASCC1, ASL, ASNS, ATAD1, ATAD2B, ATF3, ATF6, ATG16L1, ATG4B, ATG5, ATP11C, ATP5F1B, ATP6V0A1, ATP6V0D1, ATP6V1C1, ATP6V1D, ATXN2, ATXN7L3B, B3GAT2,
B9D1, BABAM1, BABAM2, BACH1, BAD, BAIAP2, BAZ2B, BBS2, BCAR3, BCAS2, BCKDK, BCL2L1, BIK, BIRC2, BIRC8, BLTP1, BLTP2, BLTP3B, BLVRB, BMPR2, BNIP3, BNIP3L, BRAF, BRCC3, BRWD3,
BTBD10, BTG1, BZW1, C1GALT1, C2CD5, CAB39, CAND1, CAP1, CAPG, CAPN1, CAPN12, CAPN2, CAPNS1, CAPRIN1, CARNMT1, CASP4, CASP5, CAST, CBL, CBLC, CCDC157, CCDC59, CCDC82, CCDC93, CCDC9B,
CCNL1, CCPG1, CCSER2, CD151, CD2AP, CD9, CDC50A, CDC73, CDK2AP2, CDK5RAP3, CDK7, CDK9, CDKN1A, CDS1, CEP164, CEP170, CEP20, CEP290, CEP350, CERS2, CETN2, CFAP36, CGRRF1, CHCHD1, CHCHD2,
CHCHD2P9, CHCHD5, CHCHD7, CHD6, CHD8, CHD9, CHML, CHRNB1, CHTOP, CIAO2B, CIB1, CKB, CLASP1, CLCN3, CLDN7, CLIP1, CLMP, CLOCK, CLPX, CLSTN1, CNFN, CNOT8, COMMD1, COMT, COPE,
COPS2, COPS3, COQ7, COX15, CPLANE1, CPSF2, CPSF3, CRABP2, CREB3, CREB3L2, CREBL2, CREM, CRYBG2, CRYZ, CRYZL1, CS, CSNK1G1, CSNK1G3, CST6, CSTB, CTNNB1, CTSB, CTSD, CTTNBP2NL, CYCS,
CYFIP1, CYP20A1, CYP51A1, CYTH2, CZIB, DARS1, DAZAP2, DBNL, DCAF10, DCAF5, DCAF6, DCTN2, DCTN6, DCXR, DDR1, DDX42, DDX47, DDX50, DDX59, DECR1, DEGS1, DENND1B, DENND4A, DENND4C, DENND5A,
DERA, DGKH, DHPS, DHRS7, DHX30, DIAPH1, DLAT, DLGAP4, DMPK, DMTF1, DMWD, DMXL1, DNAH14, DNAJB14, DNAJC10, DNAJC21, DNMT3A, DOCK5, DPCD, DPM3, DPP3, DPYD, DRAM2, DSC2, DSG2,
DSP, DSTN, DTX2, DUSP1, DUSP16, DUSP4, DYM, DYNC1LI1, DYNC2I1, DYNC2I2, DYNLL1, DYNLT3, EBP, ECD, ECE1, ECH1, ECI2, EDEM3, EEF1A1, EEF1A1P5, EFR3A, EGLN1, EGR1, EHBP1, EHD2,
EHMT1, EID1, EIF1, EIF2AK1, EIF2S3, EIF2S3B, EIF3B, EIF4H, ELF1, ELL2, ELOVL6, EMB, EMC1, EMC10, ENO2, ENTPD4, EPN2, EPS8L2, ERAL1, ERC1, ERCC3, ERCC6, ERGIC2, ERRFI1, ESCO1,
ESD, ESYT2, ETFB, ETFRF1, ETHE1, EVI5, EVPL, FADS1, FAM110C, FAM13A, FAM162A, FAM174B, FAM193A, FANCF, FASN, FBXO2, FBXO28, FBXO44, FBXO7, FEZ2, FGD4, FH, FIBP, FKBP3, FLII,
FLNB, FNDC3B, FOS, FOSB, FPGT, FRYL, FTSJ1, FTSJ3, FXYD3, G3BP1, G6PC3, GANAB, GAPDH, GBF1, GCN1, GDA, GDAP2, GDI1, GDPGP1, GET3, GFPT1, GFUS, GGA1, GHITM, GIGYF2,
GLUD1, GLUD2, GMFB, GMPPA, GMPR2, GMPS, GNG5, GNG5B, GNL3L, GOLGA2, GOLGB1, GON4L, GPD2, GPI, GPN3, GPS1, GPX1, GRAMD1B, GSK3B, GSS, GSTK1, GSTO1, GSTO2, GTF3A, GTPBP4,
GUK1, GULP1, GYG1, GYS1, H1-0, H1-4, H6PD, HAUS1, HAX1, HBS1L, HCFC1R1, HDDC2, HDLBP, HECTD4, HELZ, HENMT1, HERC1, HERC3, HEXIM1, HIBCH, HIGD1A, HIPK1, HIPK2, HK1, HK2,
HMGCL, HMOX2, HOOK2, HPCAL1, HPRT1, HPS4, HSPA13, HSPBP1, HYCC1, HYOU1, IAH1, IBTK, ICA1, ICMT, IDE, IDH3G, IDS, IER2, IFT52, IFT81, IFT88, IGBP1, IGBP1C, IGF2BP3, IGFBP3,
IGFBP6, IKZF2, ILF3, INO80C, INPP4B, INPP5F, INSIG1, INSIG2, INTS1, INTS4, IP6K2, IQANK1, IQGAP1, IREB2, ISG15, ISG20, ISG20L2, ITGB4, ITGB5, ITPKC, ITPRID2, ITSN2, JAK1, JARID2, JRKL,
JUN, JUNB, JUP, KBTBD2, KBTBD3, KCMF1, KDM5B, KDM5C, KIAA0232, KIDINS220, KIF16B, KIF3B, KIFAP3, KLF10, KLF3, KLF5, KLF7, KLHDC10, KLHL12, KLHL42, KLK10, KMT5B, KRT18, KRT8, LAMB2,
LARP1B, LARP4, LATS2, LDAF1, LDHA, LGALS1, LGALS8, LIF, LITAF, LLGL2, LMBRD1, LMNA, LNPEP, LNPK, LONP1, LOXL2, LPGAT1, LPIN1, LRBA, LRCH3, LRP11, LRP8, LRRC41, LTA4H, LTBR,
LTN1, LUZP1, LXN, LYPLAL1, LYRM4, LYST, LZIC, MACO1, MAGED1, MAGI3, MAGT1, MAIP1, MAN1A2, MAP3K21, MAP3K5, MAP3K8, MAP7D1, MAP9, MAPK3, MARK3, MAST4, MBOAT2, MBTPS1, MCL1, MCPH1,
MCTS1, MCTS2, ME1, MEA1, MED15, MED28, MEMO1, METTL16, METTL5, MGST2, MICOS13, MICU1, MIDN, MIF, MIF4GD, MIGA1, MINDY2, MINDY3, MITD1, MLF2, MLPH, MMADHC, MMGT1, MMS19, MNAT1,
MOB1B, MOB3A, MON1B, MORC3, MOV10, MPC2, MPDU1, MPG, MPP7, MRFAP1, MRFAP1L1, MROH1, MRPL1, MRPL13, MRPL16, MRPL19, MRPL30, MRPL40, MRPL45, MRPL58, MRPL9, MRPS16, MRPS31, MRPS35, MRS2,
MSH6, MTG1, MTHFD2L, MTIF2, MTIF3, MTLN, MTMR6, MTR, MUC16, MXI1, MYADM, MYDGF, MYH14, MYL6, MYO18A, MYO1E, MYO5A, N4BP1, N4BP2, NAA40, NAMPT, NANS, NAT10, NAXE, NBAS,
NBEAL1, NCOA4, NCOA7, NCOR2, NCSTN, NDEL1, NDFIP2, NDRG1, NDUFA1, NDUFA8, NDUFB7, NDUFS1, NDUFS2, NDUFS3, NDUFS4, NDUFV1, NDUFV2, NECTIN4, NEK1, NF1, NFE2L1, NFU1, NGLY1, NHLRC2, NIBAN2,
NIPSNAP2, NIPSNAP3A, NIPSNAP3B, NIT1, NKTR, NLK, NMB, NME4, NME7, NMI, NOC2L, NOL3, NONO, NOSIP, NOTCH3, NPC1, NPC2, NPEPPS, NPTN, NQO1, NR4A1, NR4A2, NR4A3, NRBF2, NRSN2,
NSFL1C, NSMCE1, NSUN6, NT5C3A, NT5DC1, NTN4, NUCB1, NUCB2, NUDT22, NUDT3, NUP98, NVL, OAS1, OAZ1, OCIAD2, ODF2L, OGDH, OPTN, ORAI3, OSBP, OSBPL10, P4HA1, P4HA2, P4HB, PADI2,
PAFAH1B2, PAK2, PALS1, PAM, PARP1, PARP4, PCBD1, PCGF1, PCNX4, PCYOX1, PDE8A, PDHA2, PDHB, PDK1, PDLIM1, PDS5A, PEAK1, PEDS1, PEDS1-UBE2V1, PEX13, PEX19, PEX3, PFKFB2, PFKFB4, PFKL,
PFKP, PGAM1, PGAM4, PGD, PGK1, PGM1, PGM3, PHACTR4, PHF20L1, PHF21A, PHF3, PHLDA2, PHYH, PIGT, PIH1D1, PIK3C2A, PIK3C2B, PIP4P2, PITPNC1, PITRM1, PKM, PLAAT3, PLAU, PLCXD3, PLEC,
PLEKHA2, PLEKHA5, PLK2, PLK3, PLOD2, PLP2, PLPP5, PLRG1, PLS1, PLXNB2, POFUT4, POLD2, POLD4, POLE4, POLI, POLR2A, POLR2E, POP5, PPA1, PPA2, PPFIBP1, PPIC, PPIL3, PPIP5K2, PPL,
PPME1, PPP1CA, PPP1R12B, PPP1R14B, PPP1R15A, PPP1R21, PPP1R3G, PPP2CB, PPP6R2, PRB1, PRB2, PRB3, PRB4, PRCP, PRDX5, PREPL, PRH1, PRH2, PRKRA, PROSER2, PRRG4, PRXL2A, PSAT1, PSCA, PSD3,
PSEN1, PSMA1, PSMA2, PSMC6, PSMD10, PSMD13, PSMD8, PSME4, PTGES3, PTGR1, PTK2, PTK6, PTPN1, PTPN14, PTPRA, PTS, PUF60, PYGB, PYM1, QARS1, QSOX1, RAB11B, RAB13, RAB28, RAB3D,
RAB3GAP2, RAB3IP, RAB5A, RAB5B, RAB9A, RABAC1, RAC1, RAD50, RALGAPA1, RALGPS2, RAP2A, RASA1, RASEF, RASSF8, RB1, RBCK1, RBM15B, RBM33, RC3H1, RCOR1, RDH11, RDH13, RECQL, RELA, RERE,
RETREG3, RFC1, RFFL, RFX5, RGL3, RHOA, RHOC, RHOF, RHOG, RHOQ, RIMS2, RIOK3, RIPOR1, RIT1, RLF, RMC1, RMDN1, RNASEH2C, RND3, RNF111, RNF14, RNF141, RNF170, RNF20, RNF207,
RNF215, RNF217, RNF4, RNFT1, RNH1, RNPEP, RP2, RPE, RPEL1, RPL11, RPL12, RPL13, RPL13A, RPL18, RPL22L1, RPL3, RPL30, RPL36, RPL8, RPLP2, RPS12, RPS15, RPS18, RPS23, RPS27L,
RPS3, RPS5, RPS8, RRP12, RRP36, RSKR, RSPH3, RTCB, RTKN, RTL8A, RTL8B, RTL8C, RTN4, RUSC1, RUVBL2, RYBP, S100A10, S100A16, S100A4, S100A6, SACK1A, SAMD4B, SAT1, SBF2, SCAMP3,
SCAPER, SCARB1, SCCPDH, SCD, SCRN1, SDCBP, SDCCAG8, SEC11A, SEC11C, SEC22A, SEC23B, SEC24A, SEC61B, SEC61G, SECISBP2, SECISBP2L, SEMA3C, SEMA4B, SENP7, SERGEF, SERINC2, SERPINB1, SERPINB6, SERPINB8, SERTAD1,
SERTAD2, SETX, SF3B4, SF3B6, SFN, SFXN3, SGK1, SGMS2, SH3BGRL, SH3BGRL3, SH3BP2, SHISA5, SHTN1, SIRT2, SIVA1, SKAP2, SKIC3, SKIC8, SLC16A3, SLC19A2, SLC1A5, SLC25A1, SLC25A24, SLC25A36, SLC25A4,
SLC25A45, SLC2A1, SLC2A14, SLC2A3, SLC30A9, SLC33A1, SLC35E1, SLC35E3, SLC35F2, SLC36A4, SLC41A2, SLC44A2, SLC4A7, SLC50A1, SLC75A1, SLC7A1, SLC7A11, SLCO4A1, SLITRK6, SLMAP, SLPI, SMAP1, SMC1A, SMIM20, SMIM22,
SMIM30, SMS, SNRPN, SNTB2, SNURF, SNX12, SNX17, SNX7, SOAT1, SOS2, SOWAHC, SOX12, SP1, SP140, SP140L, SPAG16, SPAG4, SPAG7, SPATS2, SPECC1, SPOCK1, SPRYD7, SPTAN1, SPTLC2, SQOR,
SRA1, SREBF1, SRI, SRP68, SRSF3, SRSF4, SRSF9, SSH3, SSR4, ST14, ST3GAL1, STAG2, STAP2, STAT3, STEAP3, STK26, STK38L, STK39, STN1, STOX2, STRN3, STX12, STX16, STXBP3, STXBP5,
STYX, SUCLG1, SUDS3, SUGT1, SULT2B1, SURF1, TAF2, TAF7, TALDO1, TANK, TAOK3, TARBP1, TATDN1, TAX1BP3, TBC1D20, TBC1D32, TBC1D4, TC2N, TCEAL1, TCF12, TCF7L2, TEX264, TGDS, THOC7, TIFA,
TIPARP, TIPRL, TJP2, TLE2, TLNRD1, TM2D3, TM7SF2, TM7SF3, TM9SF4, TMC4, TMEM11, TMEM120A, TMEM123, TMEM134, TMEM135, TMEM141, TMEM144, TMEM147, TMEM154, TMEM165, TMEM205, TMEM223, TMEM254, TMEM256, TMEM41A,
TMEM45A, TMEM45B, TMEM50B, TMEM59, TMEM67, TMEM69, TMEM87B, TNKS, TNPO2, TNPO3, TOB2, TOMM34, TOMM70, TOR1AIP1, TOX4, TP53BP1, TPBG, TPI1, TPM1, TPM4, TRA2B, TRAPPC4, TRAPPC6B, TRIB1, TRIB3,
TRIM44, TRIP4, TRPT1, TSNAX, TSPAN3, TSPAN31, TSPAN6, TSPO, TSTD1, TUBE1, TUFT1, TUT7, TXNIP, TYW3, UACA, UAP1, UBA1, UBA6, UBC, UBE2R2, UBE4B, UBL7, UBR4, UBXN1, UBXN2B,
UBXN7, UFC1, UFSP2, UHMK1, UNC50, UPK3B, UQCRC1, UQCRFS1, UQCRFS1P1, USP11, USP15, USP22, USP24, USP3, USP33, USP48, UTRN, UVSSA, UXT, VAPB, VCL, VDAC2, VEGFA, VKORC1, VPS13B,
VPS13C, VPS25, VPS26A, VPS28, VPS37B, VPS39, VPS51, VRK2, WASHC3, WBP2, WDR11, WDR13, WDR41, WDR75, WSB1, XIAP, XPOT, XRRA1, YAP1, YEATS2, YIF1A, YIF1B, YIPF3, YY1AP1, ZBTB25,
ZC3H11A, ZC3H11B, ZCCHC7, ZCRB1, ZDBF2, ZDHHC17, ZDHHC2, ZDHHC4, ZDHHC6, ZFC3H1, ZFHX3, ZFP36, ZKSCAN1, ZMAT2, ZMYM2, ZMYM4, ZNF22, ZNF266, ZNF277, ZNF281, ZNF518A, ZNF561, ZNF562, ZNF655, ZNF664,
ZNF827, ZNF880, ZNFX1, ZNG1A, ZNG1B, ZNG1C, ZNG1E, ZNG1F, ZNHIT3, ZNRD2, ZYG11B
